# Cholestasis

Organism: Homo sapiens
Source: DisGeNET, all sources
Class: Disease or Syndrome

Score 0.3 or more (112):
ABCC2, CYP7A1, ABCB11, NR1H4, CAT, ABCC3, IGF1, CFTR, NQO1, CYP27A1, POMC, BCS1L, BLVRA, FGA, NFE2L2, TNF, MYO5B, SLC51B, EGR1, SERPINA1, SLC51A, CYP8B1, DGUOK, IL6, MPV17,
RDX, HNF1B, SLC23A2, MIR143, AGT, ALDH1B1, BAAT, BCAT1, MAPK14, CYP1A2, FAH, GNAS, CXCL2, ICAM1, ID4, CXCL8, LIPA, DNAJB9, NOS2, SERPINE1, SERPINA5, PDYN, ABCB4, PON1, MAPK13,
RELA, SORT1, CCL7, SLC16A2, SNAI1, SORL1, AKR1D1, SRP72, SULT2B1, TLR2, NR1H2, VCAM1, VIL1, REEP5, NR1I2, F2RL3, CYP7B1, PAN2, SLC23A1, NR1H3, BTG3, KANK1, LY96, HACL1, ERLEC1,
TMED7, HAO2, GTPBP2, WIPI1, PGCKA1, SLC30A10, BEX4, DNAJC12, ALDH8A1, UBA5, HSD3B7, NPL, CFHR5, SLC10A7, TMEM117, DGAT2, CADPS2, HOGA1, NIBAN1, HJV, NFXL1, MBOAT1, RFLNB, MIRLET7B, MIRLET7I,
MIR130B, MIR185, MIR190A, MIR218-1, MIR24-1, MIR27B, MIR99A, MIR337, MIR361, MIR377, MIR411, MIR875

Score 0.1 to 0.3 (74):
- NR1I3 (nuclear receptor subfamily 1 group I member 3)
- ABCC4 (ATP binding cassette subfamily C member 4 (PEL blood group))
- SLC10A1 (solute carrier family 10 member 1)
- SLCO1B3 (solute carrier organic anion transporter family member 1B3)
- CD14 (CD14 molecule)
- G6PD (glucose-6-phosphate dehydrogenase)
- GSTM1 (glutathione S-transferase mu 1)
- IL1A (interleukin 1 alpha)
- IL4 (interleukin 4)
- LAMP2 (lysosome associated membrane protein 2)
- PRKAA1 (protein kinase AMP-activated catalytic subunit alpha 1)
- ADH5 (alcohol dehydrogenase 5 (class III), chi polypeptide)
- APOC3 (apolipoprotein C3)
- ARG1 (arginase 1)
- BMAL1 (basic helix-loop-helix ARNT like 1)
- CD44 (CD44 molecule (IN blood group))
- COL1A1 (collagen type I alpha 1 chain)
- CYP2B6 (cytochrome P450 family 2 subfamily B member 6)
- CYP3A5 (cytochrome P450 family 3 subfamily A member 5)
- ENG (endoglin)
- GSTP1 (glutathione S-transferase pi 1)
- HP (haptoglobin)
- ID1 (inhibitor of DNA binding 1)
- MAOB (monoamine oxidase B)
- MMP2 (matrix metallopeptidase 2)
- NOS3 (nitric oxide synthase 3)
- OTC (ornithine transcarbamylase)
- PDGFB (platelet derived growth factor subunit B)
- PYGM (glycogen phosphorylase, muscle associated)
- TIMP1 (TIMP metallopeptidase inhibitor 1)
- TJP1 (tight junction protein 1)
- XDH (xanthine dehydrogenase)
- CLOCK (clock circadian regulator)
- ALDH1L1 (aldehyde dehydrogenase 1 family member L1)
- ADAMTS13 (ADAM metallopeptidase with thrombospondin type 1 motif 13)
- ABCG5 (ATP binding cassette subfamily G member 5)
- ABCG8 (ATP binding cassette subfamily G member 8)
- JAG1 (jagged canonical Notch ligand 1)
- TFAM (transcription factor A, mitochondrial)
- ADK (adenosine kinase)
- APOA1 (apolipoprotein A1)
- B2M (beta-2-microglobulin)
- AP1S1 (adaptor related protein complex 1 subunit sigma 1)
- COL6A1 (collagen type VI alpha 1 chain)
- FH (fumarate hydratase)
- HADHA (hydroxyacyl-CoA dehydrogenase trifunctional multienzyme complex subunit alpha)
- HADHB (hydroxyacyl-CoA dehydrogenase trifunctional multienzyme complex subunit beta)
- HBB (hemoglobin subunit beta)
- HFE (homeostatic iron regulator)
- HSD17B4 (hydroxysteroid 17-beta dehydrogenase 4)
- INSR (insulin receptor)
- LYZ (lysozyme)
- PCSK1 (proprotein convertase subtilisin/kexin type 1)
- ATP8B1 (ATPase phospholipid transporting 8B1)
- PHKA2 (phosphorylase kinase regulatory subunit alpha 2)
- PHKG2 (phosphorylase kinase catalytic subunit gamma 2)
- SAA1 (serum amyloid A1)
- STAT1 (signal transducer and activator of transcription 1)
- XPR1 (xenotropic and polytropic retrovirus receptor 1)
- IFT140 (intraflagellar transport 140)
- FARSB (phenylalanyl-tRNA synthetase subunit beta)
- AMACR (alpha-methylacyl-CoA racemase)
- IFT172 (intraflagellar transport 172)
- NPHP3 (nephrocystin 3)
- DCDC2 (doublecortin domain containing 2)
- COG6 (component of oligomeric golgi complex 6)
- WDR35 (WD repeat domain 35)
- ALG8 (ALG8 alpha-1,3-glucosyltransferase)
- GFM1 (G elongation factor mitochondrial 1)
- GGTLC1 (gamma-glutamyltransferase light chain 1)
- GLIS3 (GLIS family zinc finger 3)
- ANKS6 (ankyrin repeat and sterile alpha motif domain containing 6)
- NEK8 (NIMA related kinase 8)
- LOC102724197 (inactive glutathione hydrolase 2)

Score below 0.1, mostly text-mined (234):
GGT1, GPT, GGTLC5P, GGTLC3, GGT2P, GGTLC4P, FGF19, SIRT1, KLHL1, SYCE1L, PPARA, NLRP3, AQP1, CYP3A4, SLC10A2, ABCG2, MINDY4, GPBAR1, GABPA, MMP7, ABCB1, PIK3CG, MAPK8, VDR, LCS1,
ACTB, ABCD1, ANPEP, AQP8, ARR3, CASR, CCN2, CTNNB1, CXADR, NR3C1, HSPB1, HSPB2, IL1B, CXCR2, KRT7, MAFG, NOTCH2, OPRM1, PIK3CA, PIK3CB, PIK3CD, PPARG, PRKAR1A, MAPK1, PTBP1,
SLC22A1, SPG7, UGT2B4, HSPB3, TRIM13, SLC17A5, UGT1A3, SCYL1, UTP4, MIR21, CXADRP1, AANAT, ABCA1, ACTG2, ADH1A, AFP, AKT1, ALB, ALDH1A1, ALPP, AMFR, APOE, AQP2, ATHS, AVP,
BCL2, BCL3, KLF5, CALCA, CASP1, CASP8, CD34, CHIT1, CLU, CLTA, CLDN7, CTLA4, CYP2C19, CYP2C9, CYP2C18, CYP2D6, CYP17A1, CYP26A1, DCN, ACE, DEFB1, DLAT, E2F1, EPAS1, EPHB2,
FBL, ESR1, F2R, F3, FBN2, FOXF1, FLNB, CXCR3, GPER1, GSTA1, GUCY2D, HMGB1, HMOX1, FOXA2, HNF4A, ONECUT1, HRAS, IGF1R, RBPJ, IL2, ITGAM, ITPR3, KRAS, KRT19, LOXL2,
MAF, MAT1A, MAX, MME, NGF, NPY, NOTCH3, NPC1, PEX1, PHB1, PKHD1, PLA2G1B, PLA2G2A, PLEC, POU2F1, POU5F1, PRKAA2, PRKCA, PRKCB, MAPK3, PTGDS, PTPRC, RARA, S100A12, SLC4A2,
SLC22A3, SLPI, SOX9, SST, SULT1E1, STK11, SULT2A1, TAC1, TAPBP, TP53, TRPC5, SUMO1, EZR, PLA2G6, NR0B2, IKBKG, USO1, RIPK1, TNFSF10, RAB11A, PROM1, CLDN1, S1PR2, ADIPOQ, TJP2,
KIAA0586, ABCB6, BCAP31, SLC25A13, ATP8A1, NXF1, PRDX4, SLCO1B1, CCL27, SLC22A7, PPARGC1A, CELA3B, HEY2, SEC14L2, ATRNL1, VPS33B, FGF21, GNMT, SIT1, PDLIM3, SLCO3A1, NOX4, SOST, GOLM1, USP53,
UGT1A10, UGT1A8, UGT1A7, UGT1A6, UGT1A4, UGT1A1, ANO1, NAT10, MEG3, UNC45A, NLN, PCTP, KMT2C, VIPAS39, RHBDF2, ASRGL1, IL33, OPN4, PRRT2, CYGB, C1QTNF1, CTHRC1, CCBE1, PCSK9, ASPG,
MIR148A, MIR378A, MIR506, POU5F1P3, POU5F1P4, CCR2, MIR873, PSC, RN7SL263P

UMLS: C0008370
